hyperosmotic stress resistance: normal (glucitol)
Saccharomyces cerevisiae S288C, Saccharomyces Genome Database phenotype annotations

Parent terms: is a hyperosmotic stress resistance: normal

Genes whose perturbation gives this phenotype (1):
- INP53 (phosphatidylinositol-3-/phosphoinositide 5-phosphatase INP53): null, classical genetics PMID:9438131
